beta-N-acetylglucosaminylglycopeptide beta-1,4-galactosyltransferase activity
Macaca mulatta, Gene Ontology annotations

Catalysis of the reaction: UDP-galactose + N-acetyl-beta-D-glucosaminylglycopeptide = UDP + beta-D-galactosyl-(1->4)-N-acetyl-beta-D-glucosaminylglycopeptide.

Identifier: GO:0003831
Parent terms: is a UDP-galactosyltransferase activity
Aspect: molecular function
Evidence codes: IBA biological aspect of ancestor; IEA electronic annotation

Genes annotated directly (1):
- B4GALT1 (beta-1,4-galactosyltransferase 1): enables, IEA; IBA

Genes annotated directly: enables, IEA (4):
B4GALT7, B4GALT3, B4GALT2, B4GALT4
